Organism: Homo sapiens
Source: miEAA, NPInter mature

microRNAs (18):
hsa-miR-493-5p, hsa-miR-296-3p, hsa-miR-215-5p, hsa-miR-96-5p, hsa-miR-145-3p, hsa-miR-6088, hsa-miR-192-3p, hsa-miR-212-5p, hsa-miR-199b-5p, hsa-miR-199a-5p, hsa-miR-423-5p, hsa-miR-138-2-3p, hsa-miR-133b, hsa-miR-744-3p, hsa-miR-5195-3p, hsa-miR-143-3p, hsa-miR-370-3p, hsa-miR-4770

microRNA set: NONHSAG019100
